Organism: Homo sapiens
Source: Gene Ontology annotations
Aspect: biological process
Evidence codes: IEA electronic annotation

Genes annotated directly (1):
- RELN (reelin): involved in, IEA

GO term: positive regulation of lateral motor column neuron migration
Any process that activates or increases the frequency, rate or extent of lateral motor column neuron migration.
Identifier: GO:1902078
Synonyms: up regulation of lateral motor column neuron migration; up-regulation of lateral motor column neuron migration; upregulation of lateral motor column neuron migration
Parent terms: is a regulation of lateral motor column neuron migration; is a positive regulation of motor neuron migration
Regulates: positively regulates lateral motor column neuron migration
